carnitine O-acetyltransferase activity
Xenopus laevis, Gene Ontology annotations

Catalysis of the reaction: acetyl-CoA + carnitine = (R)-O-acetylcarnitine + CoA.

Identifier: GO:0004092
Parent terms: is a carnitine O-acyltransferase activity; is a O-acetyltransferase activity
Aspect: molecular function
Evidence codes: IEA electronic annotation

Genes annotated directly (2):
- crata.L (carnitine O-acetyltransferase a L homeolog): enables, IEA
- crat.S (carnitine O-acetyltransferase b L homeolog): enables, IEA
